Gene list: Dysautonomia like disorder
Species: Homo sapiens
Database: Enrichr library Rare Diseases AutoRIF Gene Lists
Set type: genes associated with a disease
Resource: https://amp.pharm.mssm.edu/geneshot/

Genes (103):
NPB, PALM, APOE, NES, PGAP6, ADAR, RAB29, GDNF, ELP6, APP, MAF, FGF2, CIT, FAP, PACRG, SLC6A3, TRPA1, NTS, CBS, AVP, MOS, CNTNAP2, NMS, GHRH, HFE,
EXOSC8, TLR4, ATXN7, OLAH, TF, POLE, PMM2, MYC, ADRB1, SMN1, CD68, SSB, CNTF, SOX2, CHAT, PDC, VIP, TLR1, FLT3, SNCA, MBP, NGF, FOXO3, EXOSC3, SLC25A46,
LGI1, TLE5, ELP3, ADRA1B, TRPM2, HBB, BAD, BCR, REN, MPO, KLF4, TCF3, LBP, LOX, PRNP, ACE, KY, AMBRA1, BDNF, CASP8, TG, SUMO1, IGFBP3, SIRT2, RHO,
CLU, CD14, SERPINA3, TRPM8, MAPT, IL33R, DPP6, NOS2, PARK7, SMN2, CX3CL1, SQSTM1, TPPP, SCD, PLP1, GAN, ELP1, PPP1R1B, TECPR2, ABCD1, POU5F1, SNCAIP, CNP, CHI3L1, TJP1,
PRKN, BCL2L11, VRK1
